Gene set: T58-Heart Male 4W
Species: Rattus norvegicus
Database: Enrichr library MoTrPAC 2023
Set type: genes responding to endurance training in rat tissues
Resource: https://motrpac-data.org/

Up-regulated or higher (23):
- AABR07016428.1
- AABR07046657.1
- Arrdc2 (arrestin domain containing 2)
- Ccng1 (cyclin G1)
- Ccpg1 (cell cycle progression 1)
- Cpne1 (copine 1)
- Ctsl (cathepsin L)
- Cxcl11 (C-X-C motif chemokine ligand 11)
- Dcun1d2 (defective in cullin neddylation 1 domain containing 2)
- Dr1 (down-regulator of transcription 1)
- Dsp (desmoplakin)
- Eno3 (enolase 3)
- Fbxo31 (F-box protein 31)
- Gdf1 (growth differentiation factor 1)
- Gpc1 (glypican 1)
- Ivns1abp (influenza virus NS1A binding protein)
- Mboat7 (membrane bound acylglycerophosphatidylinositol O-acyltransferase MBOAT7)
- Omd (osteomodulin)
- Pdk2 (pyruvate dehydrogenase kinase 2)
- Pygm (glycogen phosphorylase, muscle associated)
- Rilpl1 (Rab interacting lysosomal protein-like 1)
- Txlnb (taxilin beta)
- Zfp106 (zinc finger protein 106)

Down-regulated or lower (10):
- Alox15 (arachidonate 15-lipoxygenase)
- C2cd4b (C2 calcium-dependent domain containing 4B)
- Dynll1 (dynein light chain LC8-type 1)
- Fam131a (family with sequence similarity 131, member A)
- Hba-a2 (hemoglobin alpha, adult chain 2)
- Hbb-b1 (hemoglobin, beta adult major chain)
- Hspa5 (heat shock protein family A (Hsp70) member 5)
- Hyou1 (hypoxia up-regulated 1)
- Slc16a1 (solute carrier family 16 member 1)
- Ucp2 (uncoupling protein 2)
